Compound: T0901317
Species: Homo sapiens
Database: DSigDB
Evidence: PubChem bioassay activity

Targets (26):
- ADAM10 (ADAM metallopeptidase domain 10)
- ADAM17 (ADAM metallopeptidase domain 17)
- AR (androgen receptor): Potency 44.6684 uM
- ATXN2 (ataxin 2): Potency 22.3872 uM
- ESRRG (estrogen related receptor gamma)
- G6PC1 (glucose-6-phosphatase catalytic subunit 1)
- HNF4A (hepatocyte nuclear factor 4 alpha)
- HNF4G (hepatocyte nuclear factor 4 gamma)
- NFE2L2 (NFE2 like bZIP transcription factor 2): Potency 27.306 uM
- NR1H2 (nuclear receptor subfamily 1 group H member 2): LXR (EC50) 0.252 uM
- NR1H3 (nuclear receptor subfamily 1 group H member 3)
- NR1H4 (nuclear receptor subfamily 1 group H member 4): FXR (EC50) 5.0 uM; Potency 44.6684 uM
- NR1I2 (nuclear receptor subfamily 1 group I member 2)
- NR2F1 (nuclear receptor subfamily 2 group F member 1)
- NR3C1 (nuclear receptor subfamily 3 group C member 1): Potency 39.8107 uM
- NR4A2 (nuclear receptor subfamily 4 group A member 2)
- NR4A3 (nuclear receptor subfamily 4 group A member 3)
- NR5A1 (nuclear receptor subfamily 5 group A member 1)
- PLCG1 (phospholipase C gamma 1)
- PRNP (prion protein (Kanno blood group))
- RARA (retinoic acid receptor alpha)
- RARB (retinoic acid receptor beta)
- RARG (retinoic acid receptor gamma)
- RORA (RAR related orphan receptor A)
- RORC (RAR related orphan receptor C)
- RXRA (retinoid X receptor alpha): Potency 12.5893 uM
